# inward rectifying potassium channel

Organism: Homo sapiens
Source: Harmonizome dataset GO Cellular Component Annotations 2023
Set type: cellular component
Association: gene-cellular component associations from curated gene annotations
Measurement: association by literature curation

A protein complex that comprises four pore-forming (Kir6.x) and four regulatory sulphonylurea receptor (SURx) subunits and forms a transmembrane channel through which ions may pass. The opening and closing of the channel is regulated by ATP: binding of ATP to the Kir6.2 subunit inhibits channel activity, whereas binding of Mg2+-complexed ATP or ADP to the SUR1 subunit stimulates channel activity. (Gene Ontology, GO_0008282)

Genes (3):
KCNJ11, ABCC8, ABCC9

Link: http://amigo.geneontology.org/amigo/term/GO:0008282
